Organism: Homo sapiens
Source: Enrichr library MSigDB Computational
Set type: cancer gene neighbourhoods and modules found by mining expression data
Resource: http://www.broadinstitute.org/gsea/msigdb/collections.jsp

Genes (399):
SEMA3C, MPO, PTN, F3, DAPK1, FCN2, FLT3, PPBP, IFITM3, CCL23, MS4A2, PTAFR, CXCL2, LCK, EDNRA, CD247, BPI, GPR65, C5AR1, C1QA, GPR183, TNFRSF13B, TFF3, CFHR1, LRP1,
CD81, GALR3, KIR2DL4, NPY1R, GCG, EGF, ERBB2, CD79A, LBP, SKAP1, P4HA2, OAS1, MNDA, CLC, SH2D1A, SELENOP, CEBPE, OSM, LTF, BCL6, EVI2A, ORM2, CXCR2, C4B, VTN,
ARHGDIB, BTG2, CD8A, CSF3R, STAT5A, LILRA2, CSF3, FCN1, CD48, IL16, BCAT1, F8, HLA-F, LILRA1, CD86, CCL17, LY6H, NFKBIA, TLR2, F2, C6, GLYAT, DAB2, BATF, AZGP1,
C3AR1, C1S, TACSTD2, IFNGR1, SPOCK1, CDK5R1, GPX3, CTSC, AIRE, GBP1, LILRB3, TLR1, KLRK1, TEK, EPS8, CXCL9, IL1A, VIPR1, KCNN4, IL9, ST6GAL1, BTG1, B2M, EPHX1, PDGFA,
CD3G, CD53, CD101, EMP2, NCF2, GRN, GNLY, ORM1, FGG, IL2RG, IL15RA, CXCL1, CD3D, CCL3, PAX5, CX3CR1, C8B, TGFBI, PDGFB, MST1R, OSMR, FGR, ENDOG, CAPG, CCL14,
FAS, SAA1, GSTA3, NCF1C, NPY, EDN1, CCL21, SELL, CAMP, BST2, FCER1G, SELP, PDGFRA, AGRP, ISG15, CXCL10, FYB1, LST1, STAT1, CXCL13, CNR2, CD8B, DYRK3, AHR, C4BPB,
ZFP36L2, CRLF1, C2, KIR3DL1, LSP1, IFIT1, ADA, CD5, IL1RAP, C15ORF31, IRF1, CD27, TFF1, CCR1, GAS6, EMP3, IL6, GBP2, C3, FCGR3B, CRIP1, IL7R, CR1, RAG1, IL6ST,
CHRM3, HLA-B, CD83, C9, PTGER4, HLA-DRA, MXD1, IL27RA, MYC, FGF6, IL1B, CD79B, C7, ITK, ADM, CCL1, CDKN1A, LY86, IL2RB, CFI, CD300C, CFH, CCL8, ALCAM, MTHFR,
IFI27, C8A, CCL4, MDK, ERG, SFTPD, CD6, FN1, IL4R, CCN2, MGST3, SH2B2, KLRC1, CXCL6, CD4, CCR2, MAP3K8, CCR5, UMOD, FCGRT, PDCD1, SEMA4D, AIF1, DEFA5, GPX1,
GBX2, NR4A2, HFE, ADORA2A, CSF2RB, CTSG, TNFSF10, CES1, H1-2, IRF8, TIRAP, CLU, CCN1, EGR4, NAMPT, AREG, KLRA1P, FASLG, IGF1, CD72, HBEGF, LTB, TNFSF12, LILRB5, TIMP1,
LIF, CD14, PYY, LILRB1, OASL, CR2, IFIT5, CXCL12, PF4, DEFB1, GPX2, CD22, IL15, CXCL5, CFB, TYROBP, EPHX2, IL18, MX2, IL18R1, LILRB2, CCL7, DPP4, MS4A1, CXCR4,
FGA, HLA-DRB5, MYLK, IGF2, S100B, EREG, CCL19, LILRB4, NAB2, SERPINF1, FCGR2A, CD24, CD1C, MX1, ZEB1, AQP9, CLEC2B, LAMP3, BST1, CFP, AIM2, IL3RA, FGB, PSPHP1, HLA-DOA,
CD5L, HLA-DMB, CXCL11, ADRA2A, IFITM2, TNFSF14, TNFSF11, FCER1A, XCL1, MAD1L1, PRG2, IL24, LAT, CD19, CD59, CHIT1, LTA, CCL13, SERPING1, INSIG1, FCGR3A, SFN, C4BPA, GATA3, DNAJC3,
FGF7, CCL18, THPO, HP, IL11, CXCL14, RNASE6, HLA-A, CST7, IGLL1, LTBR, EPHA2, DEFB4A, TGFA, SLAMF1, IGSF6, C1R, MGST2, CD55, CEACAM1, GMFG, PSTPIP1, HLA-C, UBD, REG1B,
IL1R1, IL6R, ITGB2, PGLYRP1, PRF1, LCP2, CD2, CSF1, GZMA, TPSAB1, MIA, PTMS, CYBB, RUNX3, CD69, CCL15, EMP1, NQO1, CCL20, IFITM1, LY6E, APOE, CSRP2, ISG20, ENPEP,
FYN, CREG1, SNN, HLA-G, NCF4, GEM, CTSS, CCR9, CX3CL1, C8G, KLF6, CXCL8, C5, PSMB9, AKR1C3, NRP1, CCL11, STAT3, ETS1, IFI44, LGALS3BP, CCL2, GRK1, IRF7

Gene list: MODULE 75
